GO term: intrinsic apoptotic signaling pathway by p53 class mediator
Species: Drosophila melanogaster
Database: Gene Ontology annotations
Description: The series of molecular signals in which an intracellular signal is conveyed to trigger the apoptotic death of a cell. The pathway is induced by the cell cycle regulator phosphoprotein p53, or an equivalent protein, and ends when the execution phase of apoptosis is triggered.
Identifier: GO:0072332
Synonyms: intrinsic apoptotic signaling pathway by signal transduction by p53 class mediator
Parent terms: is a signal transduction by p53 class mediator; is a intrinsic apoptotic signaling pathway
Child terms with annotated genes: intrinsic apoptotic signaling pathway in response to DNA damage by p53 class mediator (3)
Aspect: biological process
Evidence codes: IBA biological aspect of ancestor; IGI genetic interaction; IMP mutant phenotype

Genes annotated directly (3):
- p53 (p53): involved in, IMP PMID:12172011
- ASPP (Ankyrin-repeat, SH3-domain, and Proline-rich-region containing Protein): involved in, IBA
- lok (loki): involved in, IGI with p53 PMID:12172011

Further genes annotated to more specific terms (2):
hpo, wts
